# histone H3K14 deacetylase activity (GO:0031078)

Organism: Homo sapiens
Source: miEAA, GO Annotations indirect mature

microRNAs (3):
hsa-miR-8485, hsa-miR-29a-5p, hsa-miR-342-3p
